Organism: Mus musculus
Source: miEAA, miRWalk GO mature

microRNAs (15):
mmu-miR-106b-5p, mmu-miR-124-3p, mmu-miR-134-5p, mmu-miR-17-5p, mmu-miR-200a-3p, mmu-miR-206-3p, mmu-miR-20a-5p, mmu-miR-223-3p, mmu-miR-26a-5p, mmu-miR-30e-5p, mmu-miR-31-5p, mmu-miR-324-3p, mmu-miR-425-5p, mmu-miR-541-5p, mmu-miR-9-5p

microRNA set: GO0060441 epithelial tube branching involved in lung morphogenesis
